# exit from mitosis (GO:0010458)

Organism: Danio rerio
Source: FishEnrichr library GO Biological Process GeneRIF
Set type: genes linked to the term through PubMed papers that mention both

Genes (11):
robo3 actl6a fbxo5 cdh1 pals1a kif11 cdh2 cdc14b neurod1 cdc14aa slit1b
